# response to iron ion starvation (GO:1990641)

Organism: Homo sapiens
Source: miEAA, GO Annotations indirect mature

microRNAs (28):
hsa-miR-6843-3p, hsa-miR-92a-3p, hsa-miR-5694, hsa-miR-92b-3p, hsa-miR-95-5p, hsa-miR-6790-3p, hsa-miR-4789-5p, hsa-miR-1976, hsa-miR-101-3p, hsa-miR-582-5p, hsa-miR-1193, hsa-miR-6821-3p, hsa-miR-200c-3p, hsa-miR-2392, hsa-miR-4537, hsa-miR-93-3p, hsa-miR-6878-3p, hsa-miR-378a-5p, hsa-miR-200a-3p, hsa-miR-4511, hsa-miR-200b-3p, hsa-miR-640, hsa-let-7b-5p, hsa-miR-4731-3p, hsa-miR-4801,
hsa-miR-6848-3p, hsa-miR-221-3p, hsa-miR-7-5p
